GO term: intracellular copper ion homeostasis
Species: Sus scrofa
Database: Gene Ontology annotations
Description: A homeostatic process involved in the maintenance of a steady state level of copper ions within a cell.
Identifier: GO:0006878
Synonyms: cellular copper ion homeostasis
Parent terms: is a intracellular monoatomic cation homeostasis; is a copper ion homeostasis
Aspect: biological process
Evidence codes: IEA electronic annotation; ISS sequence or structural similarity

Genes annotated directly (1):
- APP (amyloid beta precursor protein): involved in, ISS

Genes annotated directly: involved in, IEA (5):
- ARF1 (ADP ribosylation factor 1)
- ATP7A (ATPase copper transporting alpha)
- CCDC22 (coiled-coil domain containing 22)
- COX19 (cytochrome c oxidase assembly factor COX19)
- SCO2 (synthesis of cytochrome C oxidase 2)
